RFX4 (regulatory factor X4)
Homo sapiens, ChEA3 tissue library, urinary

Content: genes co-expressed with the factor in samples of this tissue

Co-expressed genes (300):
RBFOX1, AC005154.7, RPL23AP87, GRM5, HTR2A, TBC1D26, TPTEP1, FAM90A12, ZPR1P1, CCDC180, RP11-15B24.5, ACYP2, ZNF705A, CC2D2B, FAM182B, INSL6, MLIP, CEP164P1, RP11-381O7.3, ADAM7, RP11-17M15.2, ADAMTS7P4, RP11-69H7.2, PGA4, RP11-113D6.10,
STPG4, WASHC2EP, ZNF705EP, PHF24, PKD1L3, NKAPP1, RAB44, PIK3R6, DNAAF4, C1QTNF9, ANTXRLP1, SIGLEC16, AC005779.2, SHISA6, AC093642.5, RFPL1, VIPR2, GPR79P, OR52H2P, DEFB109B, PARP4P3, RP11-382B18.5, POM121L9P, CTC-295J13.3, TRGV2,
ENPP7P1, FAM238A, RP11-303G3.6, RP11-402G3.5, ADAM20P1, ZC3H10, CCDC192, HCG27, RP11-98L12.2, RP11-353N4.5, CHRM1, RP11-402G3.3, PFN1P4, OR5BK1P, HSFY2, HEATR4, PFN1P6, AC002429.5, PPP1R2P1, AC016582.2, RP11-404P21.9, LGALS9DP, AC131097.4, RP11-506K19.1, MRPL35P3,
TRBV27, GPR55, INHCAP, RP11-508N22.9, RP13-33H18.1, RP11-403P17.5, SIGLEC22P, FAM90A2P, CTD-2313N18.7, RSU1P3, IDSP1, SSUH2, HCG22, GOLGA8M, DEFB109A, ZBTB32, DEFB109D, RP11-403I13.4, RP11-795F19.5, CHMP4A, RPL23AP53, RP11-848G14.2, RP11-236F9.2, UBXN8, RP11-77K12.5,
RP11-885B4.2, SPTLC1P1, RP11-505K9.4, TRGV1, LINC00674, RP11-1221G12.2, PFN1P8, BMS1P4, MIPEPP3, RP11-407P15.1, ATE1OSP, AC007875.2, PFN1P3, IFITM4P, RP11-369J21.13, TSSK1B, H3P4, BMS1P7, AC130709.1, RP11-472I20.5, SVIL2P, MRPS31P4, BMS1P21, FAM91A3P, RP1-37E16.12,
RP4-614O4.11, RP11-231C14.6, BLID, AP002884.2, RPSAP41, CTD-2207L17.1, CHRNB2, RP11-403I13.9, CTXN2, RP4-777O23.3, TMEM231, PARGP1, ULK4P2, RP11-15B24.3, ZC3H12B, TEX21P, RP11-123K3.4, ZCCHC18, MBL3P, CTD-2285G11.1, RP11-697N18.3, CYP2G1P, RP11-244K5.6, GLUD1P3, RPL23AP34,
RP11-81A22.5, RP11-726G1.1, RP11-574E24.3, OR7E12P, ADRA1A, TDH, RP5-937E21.8, SMURF2P1, RP11-586K12.13, RP11-12A20.11, DNM1P51, VXN, TPTE2P6, RP11-474N8.9, SRP54-AS1, AC243587.1, HMGN2P5, FAM187B2P, RP11-23J9.7, ANOS2P, PGBD4P3, UBE2Q2P1, AC129778.2, KRTAP5-11, FAM231D,
MBL1P, ARSLP1, CCL27, NUP210P3, RNASE4, WASHC2FP, RP11-55J15.2, SPDYE18, RP11-266K4.1, RP1-302G2.5, MISFA, GLUD1P2, SERTM2, TEX12, AC055876.1, TAS2R12P, RP11-529I21.2, MKRN3, RP11-274B21.13, RRN3P2, PPP1R2, RP11-903H12.5, RP11-340E6.1, RP11-403F21.4, TSTD3P,
XX-FW81066F1.2, POLR1HASP, SENP8, RP11-193F5.4, EIF4ENIF1, TRGV5, PTPRVP, AGAP10P, AC018804.6, RCL1, RP3-370M22.8, RP11-454P7.3, CH17-13I23.3, RP11-672F9.1, RP11-301M17.1, RP11-763B22.3, FAM161B, AF011889.5, C10orf143, LA16C-306E5.2, EEF1DP7, TPTE2P3, RP3-465N24.5, LINC00680, AC023908.1,
RP11-1223D19.2, TIRAP, RP11-295P9.13, BEAN1, C3orf86P, AC092835.2, RP11-727A23.8, ZFP90, UBE2L2, BRD3OS, ULK4P1, SNUPN, RP11-343C2.9, FAM86HP, KCNK4, TANGO6, MGAM2, ZNF512, FAM90A1, RPL23AP1, CCDC150P1, AL365273.1, AC007272.3, RP11-342A23.1, ABCB4,
PTCHD3P1, NR2E3, RP11-756A22.7, RP11-84A14.6, RP11-574K11.31, VPS11, MYOT, RP11-844P9.2, ADAM21, TRGV4, ZNF23, REP15, LMNTD1, CR848007.2, RP11-145E5.5, RPS10P2, CSPG4P5, AC090958.5, OR5AH1P, ALG1L2, OR8T1P, BP-2189O9.2, ZFP92, GBGT1, RPL23AP51,
TRIOBP, SPAAR, SRD5A2, SUGT1P1, HMGN2P28, AC213203.1, PIGBOS1, SUGT1P3, OR7E13P, STRIP1, FAM86FP, RPS21P4, PGA5, RP5-1173I20.1, FAM153B, KIZ, SERGEF, SYNJ2BP-COX16, WDR89, RP11-478C6.2, PTMAP4, BCRP2, PKD2L2, LRRC37BP1, OR52V1P
